Organism: Xenopus tropicalis
Source: Gene Ontology annotations
Aspect: molecular function
Evidence codes: IBA biological aspect of ancestor; IEA electronic annotation

Genes annotated directly (2):
- pabir3 (PABIR family member 3): enables, IBA
- rpap2 (RNA polymerase II associated protein 2): enables, IEA

Genes annotated directly: enables, IEA; IBA (5):
ctdspl, ctdsp1, ctdsp2, ssu72, ctdp1

GO term: RNA polymerase II CTD heptapeptide repeat phosphatase activity
Catalysis of the reaction: RNA polymerase II large subunit CTD heptapeptide repeat--phospho-L-serine/threonine (consensus YSPTSPS) + H2O = RNA polymerase II large subunit + phosphate.
Identifier: GO:0008420
Synonyms: CTD phosphatase activity; RNA polymerase II carboxy-terminal domain phosphatase activity
Parent terms: is a protein serine/threonine phosphatase activity; is a RNA polymerase II CTD heptapeptide repeat modifying activity
